Set: PE(20:3(8Z,11Z,14Z)/20:5(5Z,8Z,11Z,14Z,17Z))
Species: Homo sapiens
Database: Harmonizome dataset HMDB Metabolites of Enzymes
Link: http://www.hmdb.ca/metabolites/HMDB09368
Set type: metabolite
Association: protein-metabolite associations by manual literature curation
Measurement: association by literature curation

Genes (42):
ABHD4, ATP10A, ATP10B, ATP10D, ATP11A, ATP11B, ATP11C, ATP8A1, ATP8A2, ATP8B1, ATP8B2, ATP8B3, ATP8B4, ATP9A, CEPT1, NAPEPLD, PEBP1, PEBP4, PEMT, PISD, PLA2G10, PLA2G12B, PLA2G1B, PLA2G2D, PLA2G2E,
PLA2G2F, PLA2G3, PLA2G4A, PLA2G4B, PLA2G5, PLA2G6, PLD1, PLD2, PLD3, PLD4, PLSCR1, PLSCR2, PLSCR3, PLSCR4, PLSCR5, PLTP, SELENOI
